# negative regulation of TORC1 signaling

Organism: Schizosaccharomyces pombe
Source: Gene Ontology annotations
Aspect: biological process
Evidence codes: EXP inferred from experiment; IBA biological aspect of ancestor; IEA electronic annotation; IGI genetic interaction; IMP mutant phenotype; ISO sequence orthology; NAS non-traceable author statement

Any process that stops, prevents or reduces the frequency, rate or extent of TORC1 signaling.

Genes annotated directly (31):
- ade3 (phosphoribosylformylglycinamidine synthase Ade3): involved in, EXP (happens during cellular response to amino acid starvation) PMID:34805795
- fnp1 (folliculin complex subunit fnp1): involved in, EXP (happens during cellular response to amino acid starvation) PMID:34805795
- ecl1 (extender of chronological lifespan protein Ecl1): involved in, EXP PMID:39910760
- ptr2 (PTR family peptide transporter): involved in, EXP (happens during cellular response to amino acid starvation) PMID:34805795
- ssp1 (calcium/calmodulin-dependent (CaMKK) protein kinase Ssp1): involved in, IMP PMID:25639242
- ypt71 (GTPase Ypt71): involved in, IMP (happens during cellular response to amino acid starvation) PMID:28656962
- tsc1 (Rheb GAP, hamartin Tsc1): involved in, IMP (happens during cellular response to nitrogen starvation) PMID:33534698
- psr1 (NLI-interacting factor-like phosphatase Psr1): involved in, IEA
- sea3 (SEA complex subunit Sea3): involved in, IMP (happens during cellular response to nitrogen starvation) PMID:33534698; NAS PMID:33534698
- gtr1 (Gtr1/RagA G protein Gtr1): involved in, EXP PMID:26689777; IMP PMID:29199950
- sea4 (GATOR2-SEACAT complex ubiquitin-protein ligase E3 subunit Sea4): involved in, NAS PMID:33534698
- seh1 (GATOR2-SEACAT complex WD repeat subunit Seh1): involved in, NAS PMID:33534698
- ckk2 (calcium/calmodulin-dependent (CaMKK) protein kinase kinase Ckk2/Ppk34): involved in, IMP (happens during cellular response to nitrogen starvation) PMID:25639242
- gcn3 (translation initiation factor eIF2B alpha subunit Gcn3): involved in, IMP (happens during cellular response to amino acid starvation) PMID:33534698
- fil1 (zf-GATA type transcription factor): involved in, IMP PMID:33534698
- ecl3 (protein Ecl3): involved in, ISO
- ppk32 (serine/threonine protein kinase Ppk32): involved in, IMP (happens during cellular response to stress) PMID:27191590
- gtr2 (RagC/D GTPase Gtr2): involved in, EXP PMID:26689777
- gcn2 (eIF2 alpha kinase Gcn2): involved in, IMP (happens during cellular response to amino acid starvation) PMID:33534698
- npr3 (Npr2/3 complex subunit Npr3): involved in, EXP PMID:26689777; IMP (happens during cellular response to nitrogen starvation) PMID:27227887; IMP (happens during cellular response to nitrogen starvation) PMID:29199950; NAS PMID:29199950; 1 more
- ecl2 (protein Ecl2): involved in, ISO
- SPOM_SPAC18B11.11 (GTPase-activating protein): involved in, IBA
- bhd1 (folliculin bhd1): involved in, IMP (happens during cellular response to amino acid starvation) PMID:28656962; EXP (happens during cellular response to amino acid starvation) PMID:34805795
- npr2 (Npr2/3 complex subunit Npr2): involved in, IGI with tor2 PMID:23934889; EXP PMID:26689777; IMP (happens during cellular response to nitrogen starvation) PMID:27227887; IMP (happens during cellular response to nitrogen starvation) PMID:29199950; 3 more
- iml1 (GATOR1-SEACIT GTPase activating complex subunit Iml1): involved in, IMP (happens during cellular response to nitrogen starvation) PMID:29199950; NAS PMID:29199950; IMP (happens during cellular response to nitrogen starvation) PMID:33534698; IBA
- lam2 (guanyl-nucleotide exchange factor Lam2): involved in, EXP PMID:26689777; IMP (happens during cellular response to nitrogen starvation) PMID:27227887
- tsc2 (Rheb GAP, tuberin Tsc2): involved in, IMP PMID:16262791; IMP PMID:22976295; IGI with tor2 PMID:23934889; IMP (happens during cellular response to nitrogen starvation) PMID:33534698; 1 more
- ssp2 (AMP-activated serine/threonine-protein kinase catalytic subunit Ssp2): involved in, IMP (happens during cellular response to nitrogen starvation) PMID:25639242
- sea2 (SEACAT complex subunit Sea2): involved in, NAS PMID:33534698
- sec13 (GATOR2-SEACAT complex/COPII-coated vesicle component/nuclear pore outer ring WD repeat protein Sec13): involved in, NAS PMID:33534698
- tip41 (TIP41 type 2a phosphatase regulator Tip41): involved in, ISO

Complexes and other annotated entities (2):
- GATOR1 complex: involved in, NAS PMID:29199950
- GATOR2 complex: involved in, NAS PMID:33534698

Identifier: GO:1904262
Synonyms: down regulation of TORC1 signal transduction; down regulation of TORC1 signaling; down-regulation of TORC1 signal transduction; down-regulation of TORC1 signaling; downregulation of TORC1 signal transduction; downregulation of TORC1 signaling
Parent terms: is a negative regulation of TOR signaling; is a regulation of TORC1 signaling
Regulates: negatively regulates TORC1 signaling
